Gene list: PMC3568013-1471-2105-13-128-S5.xls-STK24-Unnamed 4 STK24
Species: Homo sapiens
Database: Enrichr library Rummagene kinases
Study: PMC3568013
Set type: gene sets mined from supplementary tables of open-access papers
Resource: https://rummagene.com/

Genes (164):
A1CF, ABCB10, ACAP2, ACTA1, ACTA2, ACTB, ACTR1A, AHSA1, ALDH18A1, ALS2, ANKFY1, ANKRD11, APOD, BARHL1, BAZ2A, BRMS1, CA14, CAD, CAND1, CAP1, CC2D1A, CLNS1A, CLU, CNIH4, CRB1,
CTNNA3, CTRB1, CTRB2, CYB5R4, DDX1, DDX5, DHX15, DSP, DSPP, EEF1A1, EEF1A1P5, EEF1A2, EEF1G, EEF2, EIF3C, EIF3CL, EIF4B, ENO1, ENO2, EWSR1, FASN, FHAD1, G3BP2, GAPDH, GFAP,
GGNBP2, GLT8D1, GPS1, HHIPL2, HNRNPA1, HNRNPA1L2, HNRNPA1L3, HNRNPA3, HNRNPF, HNRNPH1, HNRNPH3, HNRNPU, HSP90AB1, HSP90AB3P, HSPA1L, HSPA5, HSPA8, HSPD1, ILF2, JPH3, KCNK6, KIF11, KRT1, KRT10, KRT2,
KRT24, KRT5, KRT75, KRT76, KRT9, KTN1, LDHB, LIX1L, LSM14A, MATR3, MCM7, MOB4, MOV10L1, MTHFR, MUC19, NEK3, NIBAN2, NRK, NUCLEOLIN, NWD1, PDCD10, PDCD6IP, PLD2, PLTP, PPP2CA,
PPP2R1A, PPP2R1B, PRMT5, PRPF40B, PSIP1, PTS, PURG, RAB6A, RAB6C, RAB6D, RABEP1, RACK1, RBM10, RIOK1, RNF149, RPA1, RPAP1, RPL19, RPL5, RPLP1, RPS15A, RTRAF, SFPQ, SHROOM3, SLC1A2,
SLMAP, SLTM, SMC5, SNRPB, SNRPD1, SNRPD2, SNRPD3, SPTAN1, SPTBN1, SSBP1, STAT3, STK25, STK38, STK38L, STRIP1, STRIP2, STRN, STRN3, STRN4, SUN1, SYNCRIP, TAB1, TAOK2, TEAD1, TG,
TRAP1, TRH, TRIM21, TUBA1C, TUBA4A, TUBB, TUBB1, TUBB4B, UBC, UNC79, WDR77, YBX1, YBX3, ZBTB24
